Mast cell, Retinal pigment epithelium
Homo sapiens, CellMarker 2.0

Cell Ontology: CL:0000097
Papers: Ocular macrophage origin and heterogeneity during steady state and experimental choroidal neovascularization. Journal of neuroinflammation 2020 (PMID 33187533)
Tissue: Retinal pigment epithelium
Condition: normal

Marker genes (2):
- CPA3 (carboxypeptidase A3): experiment (PMID 33187533)
- KIT (KIT proto-oncogene, receptor tyrosine kinase): experiment (PMID 33187533)
